Organism: Rattus norvegicus
Source: Gene Ontology annotations
Aspect: molecular function
Evidence codes: ISO sequence orthology

Genes annotated directly (1):
- Ptch1 (patched 1): enables, ISO

Further genes annotated to more specific terms (59):
- Atp9a (ATPase phospholipid transporting 9A)
- Atp8b5 (ATPase, class I, type 8B, member 5)
- Atp8a1 (ATPase phospholipid transporting 8A1)
- Clptm1l (CLPTM1-like)
- Rft1 (RFT1 glycolipid translocator homolog)
- Serinc2 (serine incorporator 2)
- Plscr5 (phospholipid scramblase family, member 5)
- Abca2 (ATP binding cassette subfamily A member 2)
- Pitpnm2 (phosphatidylinositol transfer protein, membrane-associated 2)
- Atp8b1 (ATPase phospholipid transporting 8B1)
- Abca7 (ATP binding cassette subfamily A member 7)
- Atp10d (ATPase phospholipid transporting 10D (putative))
- Abcg1 (ATP binding cassette subfamily G member 1)
- Serinc3 (serine incorporator 3)
- Atp10a (ATPase phospholipid transporting 10A (putative))
- Tmem41b (transmembrane protein 41B)
- Vdac2 (voltage-dependent anion channel 2)
- Atp9b (ATPase phospholipid transporting 9B)
- Atp8b4 (ATPase phospholipid transporting 8B4 (putative))
- Ano3 (anoctamin 3)
- Ano9 (anoctamin 9)
- Abcb4 (ATP binding cassette subfamily B member 4)
- Atg9b (autophagy related 9B)
- Serinc5 (serine incorporator 5)
- Pitpna (phosphatidylinositol transfer protein, alpha)
- Xkr4 (XK related 4)
- Abca1 (ATP binding cassette subfamily A member 1)
- Xkr9 (XK related 9)
- Plscr4 (phospholipid scramblase 4)
- Plscr2 (phospholipid scramblase 2)
- Abcb1a (ATP binding cassette subfamily B member 1A)
- Atp8b2 (ATPase phospholipid transporting 8B2)
- Plscr1 (phospholipid scramblase 1)
- Cdc50b (cell division cycle 50 P4-ATPase accessory subunit B)
- Ano4 (anoctamin 4)
- Pitpnm1 (phosphatidylinositol transfer protein, membrane-associated 1)
- Atg9a (autophagy related 9A)
- Atp8b3 (ATPase phospholipid transporting 8B3)
- Ano6 (anoctamin 6)
- Atp11a (ATPase phospholipid transporting 11A)
- Plscr1l1 (phospholipid scramblase 1 like 1)
- Mfsd2a (MFSD2 lysolipid transporter A, lysophospholipid)
- Xkr8 (XK related 8)
- Plscr3 (phospholipid scramblase 3)
- Vmp1 (vacuole membrane protein 1)
- Tmem63b (transmembrane protein 63B)
- Abca4 (ATP binding cassette subfamily A member 4)
- Atp8a2 (ATPase phospholipid transporting 8A2)
- Atp11b (ATPase phospholipid transporting 11B (putative))
- Abca3 (ATP binding cassette subfamily A member 3)
- Abcb1b (ATP-binding cassette, sub-family B member 1B)
- Ano7 (anoctamin 7)
- Abca12 (ATP binding cassette subfamily A member 12)
- Cdc50a (cell division cycle 50 P4-ATPase accessory subunit A)
- Pitpnb (phosphatidylinositol transfer protein, beta)
- Pltp (phospholipid transfer protein)
- Atp10b (ATPase phospholipid transporting 10B)
- Pctp (phosphatidylcholine transfer protein)
- Atp11c (ATPase phospholipid transporting 11C)

GO term: intramembrane lipid carrier activity
Enables the transport of a lipid from a region of a membrane to a different region on the same membrane.
Identifier: GO:0140303
Parent terms: is a transporter activity; is a lipid carrier activity
Child terms with annotated genes: phosphatidylcholine intramembrane carrier activity (18); phospholipid scramblase activity (24); sphingolipid intramembrane carrier activity (6); ATPase-coupled intramembrane lipid carrier activity (29)
